Organism: Schizosaccharomyces pombe
Source: Gene Ontology annotations
Aspect: molecular function
Evidence codes: IBA biological aspect of ancestor; IEA electronic annotation; ISO sequence orthology

Genes annotated directly (4):
- ham1 (nucleoside triphosphatase Ham1): enables, IEA
- ifs1 (Maf-like protein Ifs1): enables, IEA; IBA
- npp1 (nucleotide pyrophosphatase): enables, IBA
- ynd1 (apyrase): enables, ISO

Further genes annotated to more specific terms (1):
- dut1 (deoxyuridine 5'-triphosphate nucleotidohydrolase)

GO term: nucleoside triphosphate diphosphatase activity
Catalysis of the reaction: a nucleoside triphosphate + H2O = a nucleotide + H+ + diphosphate.
Identifier: GO:0047429
Synonyms: nucleoside-triphosphate diphosphatase activity; nucleoside-triphosphate diphosphohydrolase activity; nucleoside-triphosphate pyrophosphatase activity
Parent terms: is a pyrophosphatase activity
Child terms with annotated genes: dUTP diphosphatase activity (1); dITP diphosphatase activity (2); dTTP diphosphatase activity (1); ITP diphosphatase activity (1); UTP diphosphatase activity (1); XTP diphosphatase activity (1)
